Gene set: MP_ABNORMAL_PROACROSOMAL_VESICLE_FUSION
Species: Mus musculus
Database: MSigDB 2026.2.Mm, Mammalian Phenotype Ontology
Description: any anomaly in the fusion of the membrane of a proacrosomal vesicle with the membrane of another proacrosomal vesicle to form a single large acrosomal granule at the nuclear surface
Exact source: MP:0031355

Members (14):
Actl9 Agfg1 AU040320 Fads2 Galnt3 Golga2 Pcsk4 Pfn3 Pfn4 Slc9a8 Smap2 Sox30 Ssh2 Tmc7
